Organism: Homo sapiens
Source: miEAA, GO Annotations indirect mature

microRNAs (34):
hsa-miR-142-3p hsa-miR-424-5p hsa-miR-5585-5p hsa-miR-195-5p hsa-miR-6838-5p hsa-miR-452-5p hsa-miR-3179 hsa-miR-1244 hsa-miR-4439 hsa-miR-15a-5p hsa-miR-9-5p hsa-miR-892c-3p hsa-miR-3123 hsa-miR-922 hsa-miR-6760-5p hsa-miR-943 hsa-miR-548ao-5p hsa-miR-325 hsa-miR-3940-3p hsa-miR-6864-5p hsa-miR-98-5p hsa-miR-16-5p hsa-miR-648 hsa-miR-7515 hsa-miR-6878-5p
hsa-miR-3136-5p hsa-miR-3611 hsa-miR-628-3p hsa-miR-4676-3p hsa-miR-497-5p hsa-miR-15b-5p hsa-miR-548ax hsa-miR-145-5p hsa-miR-3919

microRNA set: indanol dehydrogenase activity (GO:0047718)
